actin cytoskeleton morphology: abnormal (latrunculin A)
Saccharomyces cerevisiae S288C, Saccharomyces Genome Database phenotype annotations

Parent terms: is a actin cytoskeleton morphology: abnormal

Genes whose perturbation gives this phenotype (1):
- AAN1 (Aan1p): null, classical genetics, actin cables exhibit decreased sensitivity to low level Lat-A treatment, based on the increase in ac PMID:35577788
